# methyltransferase complex

Organism: Sus scrofa
Source: Gene Ontology annotations
Aspect: cellular component
Evidence codes: IEA electronic annotation

A protein complex that possesses methyltransferase activity.

Genes annotated directly: part of, IEA (5):
METTL15 RIOK1 RNMT TRMT11 TRMT112

Further genes annotated to more specific terms (84):
A0A8W4FQ02, AEBP2, ALKBH8, ASH2L, BACC1, BOD1L1, BUD23, CBLL1, CHD8, CLNS1A, COPRS, CXXC1, DNMT3L, DPY30, DYDC1, DYDC2, E2F6, EED, EPOP, ERH, EZH1, EZH2, HCFC1, HCFC2, HDAC2,
HEMK2, HSD17B10, INO80C, JARID2, KANSL1, KDM1A, KDM6A, KDM6B, KMT2A, KMT2B, KMT2C, LAS1L, LOC100624586, MCRS1, MEN1, METTL1, METTL14, METTL3, METTL4, METTL6, MGA, MTF2, PAGR1, PAXIP1, PELP1,
PHF1, PHF19, PHF20, PRMT5, PRPF31, RBBP4, RBBP5, RBBP7, RBM15B, RCOR1, SENP3, SETD1A, SETD1B, SNRPD1, SNRPD2, SNRPE, SNRPF, SNRPG, SUZ12, TAF4, TAF7, TAF9, TEX10, THUMPD2, THUMPD3,
TRMT10C, TRMT6, TRMT61A, TRMT61B, VIRMA, WDR4, WDR77, WDR82, ZC3H13

Identifier: GO:0034708
Parent terms: is a transferase complex; part of intracellular anatomical structure
Child terms with annotated genes: methylosome (11); histone methyltransferase complex (56); eRF1 methyltransferase complex (1); RNA N6-methyladenosine methyltransferase complex (8); tRNA methyltransferase complex (14); mRNA cap methyltransferase RNMT:RAMAC complex (1)
